NOB1
Saccharomyces cerevisiae, YeastEnrichr library PPI Hubs BioGRID 2018

Set type: interaction partners of the named gene

Genes (62):
- VAM6 (Vam6p)
- DIM1 (putative dimethyladenosine transferase)
- PRP43 (DEAH-box ATP-dependent RNA helicase PRP43)
- ADH1 (alcohol dehydrogenase ADH1)
- SSM4 (E3 ubiquitin-protein ligase SSM4)
- RPN1 (proteasome regulatory particle base subunit RPN1)
- RIO1 (protein kinase RIO1)
- RPT1 (proteasome regulatory particle base subunit RPT1)
- HSP82 (Hsp90 family chaperone HSP82)
- RPS10A (40S ribosomal protein eS10 RPS10A)
- PSH1 (ubiquitin-protein ligase PSH1)
- RPS7A (40S ribosomal protein eS7 RPS7A)
- RSP5 (NEDD4 family E3 ubiquitin-protein ligase)
- CRM1 (exportin CRM1)
- ENT3 (Ent3p)
- RPN12 (proteasome regulatory particle lid subunit RPN12)
- RPS4A (40S ribosomal protein eS4 RPS4A)
- ENP1 (snoRNA-binding rRNA-processing protein ENP1)
- MPT5 (Mpt5p)
- YAK1 (serine/threonine protein kinase YAK1)
- RPS11A (40S ribosomal protein uS17 RPS11A)
- PRE2 (proteasome core particle subunit beta 5)
- RPS24B (40S ribosomal protein eS24 RPS24B)
- RPS3 (40S ribosomal protein uS3 RPS3)
- RPS8A (40S ribosomal protein eS8 RPS8A)
- BUD23 (18S rRNA (guanine1575-N7)-methyltransferase)
- ASC1 (40S ribosomal protein RACK1 ASC1)
- DBP2 (DEAD-box ATP-dependent RNA helicase DBP2)
- ATG1 (serine/threonine protein kinase ATG1)
- HAS1 (ATP-dependent RNA helicase HAS1)
- CCR4 (CCR4-NOT core exoribonuclease subunit CCR4)
- TSR1 (small subunit rRNA maturation protein TSR1)
- RIO2 (protein kinase RIO2)
- SBA1 (Hsp90 cochaperone SBA1)
- NOP1 (rRNA methyltransferase NOP1)
- MPS1 (serine/threonine/tyrosine protein kinase MPS1)
- RRP5 (Rrp5p)
- PHO85 (cyclin-dependent serine/threonine-protein kinase PHO85)
- HOG1 (mitogen-activated protein kinase HOG1)
- PNO1 (Pno1p)
- DHH1 (DExD/H-box ATP-dependent RNA helicase DHH1)
- TPK1 (cAMP-dependent protein kinase catalytic subunit TPK1)
- SSA1 (Hsp70 family ATPase SSA1)
- NOC4 (ribosome biosynthesis protein NOC4)
- GCN2 (serine/threonine-protein kinase GCN2)
- PUF3 (mRNA-binding protein PUF3)
- RPS18A (40S ribosomal protein uS13 RPS18A)
- YCK1 (serine/threonine protein kinase YCK1)
- NOB1 (rRNA-binding endoribonuclease)
- DED1 (DEAD-box ATP-dependent RNA helicase DED1)
- UTP4 (small subunit rRNA maturation protein UTP4)
- RPS9B (40S ribosomal protein uS4 RPS9B)
- SCY1 (Scy1p)
- HRR25 (serine/threonine protein kinase HRR25)
- RDN18-1 (18S ribosomal RNA)
- RPS22B (40S ribosomal protein uS8 RPS22B)
- ULP2 (SUMO protease ULP2)
- LTV1 (ribosome biogenesis protein LTV1)
- RPS13 (40S ribosomal protein uS15 RPS13)
- RPS17B (40S ribosomal protein eS17 RPS17B)
- RRP12 (mRNA-binding protein RRP12)
- RPS5 (40S ribosomal protein uS7 RPS5)
